growth cone
Caenorhabditis elegans, Gene Ontology annotations

The migrating motile tip of a growing neuron projection, where actin accumulates, and the actin cytoskeleton is the most dynamic.

Identifier: GO:0030426
Parent terms: is a site of polarized growth; part of distal axon
Child terms with annotated genes: growth cone membrane (2); dendritic growth cone (1); axonal growth cone (4); peripheral region of growth cone (1)
Aspect: cellular component
Evidence codes: IBA biological aspect of ancestor; IDA direct assay; IEA electronic annotation

Genes annotated directly (6):
- chdp-1 (Calponin homology domain-containing protein): located in, IEA
- tiam-1 (DH domain-containing protein): located in, IDA PMID:22570618
- rack-1 (Small ribosomal subunit protein RACK1): located in, IDA PMID:21124943
- cdka-1 (Cyclin-dependent kinase 5 activator 1): is active in, IBA
- ani-1 (Anillin-like protein 1): located in, IDA PMID:25843030
- hum-7 (Unconventional myosin-IXa-like): located in, IEA

Further genes annotated to more specific terms (7):
- arl-13 (ADP-ribosylation factor-like protein 13B)
- C34F6.10 (Fibronectin type-III domain-containing protein)
- let-92 (Serine/threonine-protein phosphatase 2A catalytic subunit)
- mig-10 (Abnormal cell migration protein 10)
- sec-8 (Exocyst complex component 4)
- unc-40 (Netrin receptor unc-40)
- unc-5 (Netrin receptor unc-5)
